Gene list: cpsf4
Species: Homo sapiens
Database: Harmonizome dataset GeneRIF Biological Term Annotations
Description: cleavage and polyadenylation specific factor 4, 30kDa. Inhibition of the nuclear export of poly(A)-containing mRNAs caused by the influenza A virus NS1 protein requires its effector domain. The NS1 effector domain functionally interacts with the cellular 30 kDa subunit of cleavage and polyadenylation specific factor 4, an essential component of the 3' end processing machinery of cellular pre-mRNAs. In influenza virus-infected cells, the NS1 protein is physically associated with cleavage and polyadenylation specific factor 4, 30kD subunit. Binding of the NS1 protein to the 30 kDa protein in vitro prevents CPSF binding to the RNA substrate and inhibits 3' end cleavage and polyadenylation of host pre-mRNAs. Thus the NS1 protein selectively inhibits the nuclear export of cellular, and not viral, mRNAs. Multiple alternatively spliced transcript variants that encode different isoforms have been described for this gene. [provided by RefSeq, Jul 2008] (NCBI Entrez Gene Database, 10898)
Set type: biological term
Association: gene-biological term associations from literature-supported statements describing functions of genes
Measurement: association by literature curation

Genes (2):
CPSF4, TERT
